Organism: Homo sapiens
Source: miEAA, miRPathDB GO Biological process mature

microRNAs (4):
- hsa-miR-487a-3p
- hsa-miR-487b-3p
- hsa-miR-4791
- hsa-miR-3201

microRNA set: postsynapse assembly
